Organism: Xenopus laevis
Source: Gene Ontology annotations
Aspect: biological process
Evidence codes: ISS sequence or structural similarity

Genes annotated directly (1):
- ppp1r10.S (protein phosphatase 1 regulatory subunit 10 S homeolog): acts upstream of or within, ISS

GO term: positive regulation of termination of RNA polymerase II transcription, poly(A)-coupled
Any process that activates or increases the frequency, rate or extent of termination of RNA polymerase II transcription, poly(A)-coupled.
Identifier: GO:2000806
Parent terms: is a positive regulation of termination of RNA polymerase II transcription; is a regulation of termination of RNA polymerase II transcription, poly(A)-coupled
Regulates: positively regulates termination of RNA polymerase II transcription, poly(A)-coupled
